Organism: Homo sapiens
Source: miEAA, NPInter mature

microRNAs (4):
- hsa-miR-103a-2-5p
- hsa-miR-138-2-3p
- hsa-miR-296-3p
- hsa-miR-760

microRNA set: NONHSAG011225
